microRNA set: KRTAP10-12
Species: Homo sapiens
Database: miEAA, miRTarBase mature

microRNAs (1):
- hsa-miR-335-5p
